Signature: Stomach_Yu04_21genes
Species: Homo sapiens
Database: GeneSigDB
Description: Table 5 Comparison between molecular functions of 21 genes in T  P and C gastric cancer (T)  pericancerous epithelium (P) and normal tissue of gastric mucosa ( C ); Signal Log Ratio [SLR]
Tissue: Stomach
Study organism: Human
Platform: affy_U133A
Source paper: PMID 15832406, Table51

Genes (19):
AOC1, SERPINB5, RBM10, RRM2, CD55, GPRC5A, DMBT1, PHLDA2, CEACAM5, HSPG2, CNNM4, CDC20, LDLR, OLFM4, MDK, DHX8, MALL, SLC16A3, CEACAM6
